Organism: Homo sapiens
Source: Harmonizome dataset DisGeNET Gene-Disease Associations
Set type: disease
Association: gene-disease associations curated from genetic association studies
Measurement: genetic association by data aggregation from genome-wide association and other genetic association studies

Genes (177):
CASP3, MUC1, LEF1, BIRC3, CYP3A4, TGFB1, PIK3CB, EGR1, PIK3CD, PTEN, IL4, AKT2, IFI44, FFAR4, MMP3, IGFBP6, KLK3, PROS1, MOSPD3, STEAP4, IL15, AKT3, FOXO3, BIRC2, IGFBP3,
ABCB1, MME, XIAP, PRKCA, AGO2, CYP17A1, CCK, TLR2, FOSB, MLC1, CALCA, VSX1, MBD2, GHRH, SGSM3, HIPK1, RET, ARHGAP24, COL18A1, MEF2C, CCND1, EPHB2, KDR, PTGR1, NPEPPS,
RIOX1, PMEPA1, GLI2, NR3C1, PSAT1, PTPA, HIF1A, CFLAR, TP73, CDKN1B, AIRE, SGTA, CIB1, PDZD2, SLC22A3, CXCL5, PIK3CG, TWIST1, BCL2, USF2, IL17RA, AREG, ENO1, PPARG, SLC12A9,
BGLAP, JUN, ERBB2, AQP9, PLA2G6, EDN1, GSTP1, MT-CO2, TMPRSS2, CXCL8, LOXL2, PLA2G1B, EZH2, STAT3, F2RL3, ABCG2, CTNNB1, GPER1, PAX2, GRP, MRPL58, CDKN1A, VCP, ESR1, PTP4A2,
EGF, EREG, PAWR, MMP9, TNF, TRPM8, PBX1, MAPK3, CCN6, TNFSF10, ESR2, PLA2G2A, PTGS2, DHRS9, HPD, PLAG1, GOLGB1, PIK3CA, ALOX5, FGF8, EGFR, GTF2H2, HOXC8, ETV1, LONP1,
PRDM16, VIM, FOS, TNK2, YAP1, RGS2, PPP2CA, DUSP1, PIM1, SUB1, SOX2, KMT2A, DDR1, CCN1, CLK2, SFRP4, ID1, ACP3, ATPAF1, FOSL1, ERG, IVNS1ABP, KAT5, TNFRSF12A, IL17RC,
NEU3, ITK, MAP2K5, WDR77, RUNX2, PRKCB, TFPI2, LIN28B, NCOA4, AR, BRCA2, MCL1, JUNB, IL6, JUND, PRRT2, VIP, MAPK1, LEP, FFAR1, CASP2, AKT1, PLA2G10, JTB, HSP90AA1,
NR1I2, TP53

Gene list: Androgen Independent Prostate Cancer
Link: https://www.disgenet.org/browser/0/1/0/C1654637
